Gene list: HEPATOCYTE
Species: Homo sapiens
Database: Enrichr library ARCHS4 Tissues
Set type: genes most highly and specifically expressed in a cell line or tissue across uniformly processed public RNA-seq samples
Resource: http://amp.pharm.mssm.edu/archs4

Genes (2316):
AMER1, PLVAP, MST1P2, SMTN, CTAGE4, EIF4EBP3, GSTT2B, SMO, MT1F, PCK2, RITA1, ADORA2A, GJD3, OPLAH, TEAD3, ACR, GPC3, IL27, OLFML1, CP, BATF2, NT5E, BTC, WDR81, ABCG8,
RHO, FOXS1, YBX2, ERLN, LMF2, SLCO1B3, TICAM1, SELENOP, ADHFE1, GCAT, DIP2C-AS1, NAGLU, KLC4, RPS15AP10, PLA2G1B, RARA, PFN1P8, ADCK5, SLC22A1, GSTA7P, GABRD, UPB1, SIL1, GOLGA6A, BTD,
PCTP, COL27A1, MT1A, ZNF524, ACSF2, ANG, HMGN2P28, POM121L9P, SHARPIN, SLC10A1, TM4SF5, CYP2A7, ZNF865, PID1, AFM, ALDOB, ALG1L1P, SPATC1, ATP6V0CP1, DECR2, ERRFI1, CYP3A7-CYP3A51P, TMEM45B, CDC42BPG, FOXN4,
PCSK4, FZD4, AJUBA, NCAPD2P1, UGT2B15, YIF1A, DIPK1B, TOLLIP, CNTNAP3P2, LEAP2, BGN, INS-IGF2, DEPDC7, KCNJ4, CA9, ABLIM3, TMEM86B, MFAP1P1, REXO1, TMT1A, GFER, APOA1, TMEM115, ANKRD24, EEFSEC,
CALCA, ST3GAL4, INHBB, INHBE, ACTRT3, KCNK1, MT-TP, PRSS46P, MTND5P1, ZBTB7B, DRC4, CETP, TBC1D3L, CLDN2, CBLC, CES1, MOCOS, AGPAT2, PROX1, SCARA3, MESP2, STARD10, RPL23AP42, TRIM55, CTSLP1,
PHB1P11, ADM2, SH3D19, COL26A1, CCDC3, KARS1P2, LGALS4, SMPDL3A, RBM17P4, THRB, LRRC75B, GLOD5, SLC13A5, DKK4, CDHR2, CTAGE8, CYP2J2, AQP7, VAV2, SLC17A3, TPSP2, KLHDC9, RTKN, MMP11, NAT8,
STIMATE, GPT2, ACADS, ZP3RP, PLXNB1, NAPRT, PTMS, HEYL, LRRC24, C4B_2, ADAMTSL2, CXCL2, MUC20P1, PPP6R2, ERICH2, UBE2V2P4, RTL4, PON1, ACBD4, UTS2B, SLC25A25, FOXP3, SLC45A3, HAO2, KRT222,
PGC, ALG12, CTAG2, ZNRF2P1, LMF1, CLYBL, SERPINA5, EFNA4, AHSG, SERPINA4, C3orf85, SEPHS2, PRSS48, ANKRD65, SEC16B, PDLIM1P4, CEBPD, FGB, HLF, QRSL1P1, FLT4, SYT8, POLR2D, STBD1, IL32,
LRIG3, COL18A1, SLC25A42, LRCOL1, HGFAC, TMEM204, TRIM47, TTC38, DPAGT1, RARRES2, ACSS2, RANBP10, SOWAHA, CHST1, MT1M, SSTR1, GDF15, SSC4D, SLC7A9, SYT7, ABCC6P1, TEF, AZGP1, AKR1C6P, PLA2G6,
ABCB6, PROS1, CRAT, AKR1B10, CRIPTOP5, TRIM74, BCAR1, ARG1, PTPRU, DCAF4L2, NECTIN2, SLC16A2, USP35, AQP1, CTH, EPPK1, KLK4, PLCH2, KRT8P3, SLC22A10, SNTA1, CROCC2, FAM151A, SMLR1, LRRC45,
SLC35C1, GRAMD4, PPP1R3G, SLC6A12, EFNA2, MUC13, CLTCL1, ALPL, KDR, USP43, GPD1, FOXP4, AQP8, HSPA12B, ALAD, FAM167B, MYCL, KRT18, ISX, ORM1, XAGE1A, ANTKMT, ECE2, NHERF2, GSG1L,
THEM6, CLPB, PEX11G, APOA5, ZNF467, PROSER2, CEACAM16, CTSZ, IGFBP4, GADD45B, SSTR5, SLC5A4, KRT18P61, FIGNL2, TMEM161A, INHCAP, FGA, LCAT, KRTAP5-10, ALS2CL, MAFIP, EGFL7, PTGDS, CTAGE3P, IRF6,
CYP3A7, TKFC, COL14A1, IGF2, BHMT, CLDN15, GPAA1P2, PCYT2, SORCS2, PAGE5, MLIP, CYGB, SFRP5, ECM2, IRS1, SPATA2L, GMNC, KHK, DNASE1L2, SNX18P2, CPN2, WDR72, GGT7, AFAP1L1, OR6L2P,
AKR7L, PAWRP1, ASL, RHOD, HAO1, CHI3L1, PCED1A, VSIG10L, BPIFB4, CLPTM1, FAAH2, TMEM37, CDK3, PPP4R4, ACOT4, SLFNL1, GPRC5C, FRMPD2B, PLA2G5, HHIPL2, AGT, APOC2, ANO1, CCL15, ABCA6,
ANGPTL4, PRSS42P, METTL24, KLF9, HSF4, G6PC1, EFHD1, CLDN7, GNRH2, ABCC2, ADAMTS13, GRB14, PFKFB1, DUOXA2, MBD6, GGT1, SORBS2, ABCB1, LIME1, FXYD1, FGL1, GPAM, ABHD6, TNXB, HGH1,
DDTL, DUSP5P1, PTCHD3P2, TFF2, NFKBIL1, PDXP, C4BPA, CES5A, MID2, FAM47E-STBD1, TM7SF2, ACADL, GSTA2, ZNF444, TTR, AGMAT, ADGRF5, KRTAP5-7, CREB3L3, IGKV3-20, PLIN5, RHPN2, SUSD2, MCRIP2, PIPOX,
ACSM5P1, GALT, AKAP1, CPN1, SHROOM1, CRP, ITIH4, WDR24, HNF4G, SLC2A9, APOL1, SERPINA7, RASSF4, GLS2, MPZ, AKR1C2, TRMT61A, CDC42EP4, APLNR, CCND2P1, RASL12, PNPLA3, DDRGK1, F7, ADH1A,
PLG, F11, SPHK2, SFN, HSD11B2, GLDC, CDC50B, KRT18P15, OXCT2, MAFK, ABCG5, SLC67A1, HSD17B3, RTN4R, RNASE13, SHROOM2, C5, HSPB6, HSBP1L1, CCL16, FCAMR, SNED1, OR2A7, ASS1, AGRN,
ACY1, PFN1P3, RAPGEF5, ACY3, AQP11, ARHGAP42, TSPAN8, ATAD3A, GLI4, TRIM15, PDIA5, ANXA13, TRIM10, SORD2P, NUDT8, ADH1C, PLIN4, SLC12A7, SRPX2, KNG1, AMDHD1, SIGLEC1, WWC1, GGTLC5P, GCHFR,
AK4, ALDH3A2, LBP, PEX5, NECAB3, SLC38A12, SLC13A2, SLC13A3, HNRNPH1P1, CIMAP2, NR1H4, TSSK6, FCN3, PLA2G12B, GREB1L, GIPC2, ADH4, ACP5, FAM186B, IGLC1, GUCY2D, HPD, RILP, SNCG, TNS2,
UGT2A3, XDH, ZNF503, PPP1R14BP5, SLCO2B1, TMED6, CYP11A1, CYP4F60P, GBP7, AGXT, STRA8, TNK1, CYP2B6, SOAT2, CLDN1, HKDC1, KRT87P, SAA1, LCN12, PKN3, CALML4, LRRC20, ITPKA, ABHD14A-ACY1, RASL11A,
MAL2, C8B, HDAC10, POM121L6P, HSD3B1, NECAB2, CEACAM1, FMO3, MSRB2, RHOB, TOM1L1, CFHR4, CERS2, ABCC11, ELOVL2, PARP10, MRPL41, SMCO4, C8G, UPP2, CTAGE15, NPW, RNPEPL1, GPR39, KCTD14,
MLPH, C1QTNF5, HMGCS2, MYPOP, TMEM184A, TMEM72, BGLAP, SH3RF2, FRRS1, F9, TRIM29, ESPNP, SLC66A2, BOP1, MAGEA12, EBF4, SLC35E1P1, PRSS45P, ETV2, SNTB1, HSD17B2, VWF, CCDC106, VN1R48P, SDF2L1,
ZBTB12, SERPINA2, MESP1, CYP3A5, MOGAT2, UGT2B4, TMPRSS2, STEAP3, CALR4P, MAFB, UGT1A8, IGSF8, RDH16, AADACP1, MYRIP, RHOU, APOA2, H2AC19, ENDOG, MAP3K6, LLGL2, CYP4A11, NNMT, BMS1P8, SREBF1,
RTL9, SARS2, MTND4P19, PXMP2, GPER1, WNT11, CHEK2P2, ZNF787, MST1, CICP3, HSPG2, CXCL9, GTF2H4, CIMAP1B, DDT, ZNF784, PDZK1IP1, TSPO2, GAA, ORMDL3, RBM24, RAB20, IGHA1, ST14, PZP,
ZDHHC23, CHST13, IDUA, CITED4, TAF6L, RASIP1, SLX9, APOE, DOK4, PER1, CEACAM20, PWWP2B, SAC3D1, ANXA10, FBXL6, CCDC71, MUSTN1, PTGR1, GPR146, BMP2, FRAT1, ZNF282, DUSP8P1, CRYAA, TSPAN9,
DPYS, EVPLL, PPP1R26, TPST2P1, ADAMTS17, MPPED1, KCNG2, PLGLB1, C9, IL36R, ZNF768, GJB2, PITPNM2, VIL1, PAGE4, OAF, LAMA3, MIB2, FBXO10, ABHD14B, AQP7P2, GHRHR, PTGER1, CMTM8, IGSF9,
PGLYRP2, SMOC1, RAMP3, C8A, SLC51B, GALR3, DOK7, ACKR5, CDH1, CDH5, TGM2, HNMT, EBP, GPLD1, MRM1, DMTN, SOD3, NPR1, CYP2F2P, EMID1, POLRMT, ACSM1, SLC25A13, SERINC2, DNAH1,
TFR2, FBXO2, HIRA, PAH, UGT3A1, HCG4B, PKD1P1, MVK, ZDHHC9, COMTD1, SLC38A3, HSD17B14, CNNM3, LRP5, CLDN14, PLA2G2A, C4BPB, DHX34, THRSP, TUBA3D, UGT2B7, AS3MT, PKLR, MROH2A, NINL,
PCSK9, BPIFB2, ERAS, ZBTB45, B4GALT7, CNGA1, FUOM, GCKR, PLEKHG6, ADORA2BP1, RTEL1-TNFRSF6B, CLEC14A, PARP3, NGEF, NR1H3, ZNHIT2, SUGCT, AKT1S1, MFSD2A, PRR7, DUSP23, DCDC2, ZFPM1, MGAT4B, SLC6A1,
SLC22A24, LRP1, TUT1, DUTP2, SERTM2, EFNB1, CSAG3, IGLV2-11, TBL1Y, KCNE2, MYH14, KRT8, KIAA1217, IGKC, RTN4RL1, AHCYP2, BBC3, IGLC2, SLC29A1, CLSTN3, TMEM86A, CISH, SCARB1, ADAM15, ENO1P3,
RIPK4, SAMD10, TYMP, ZBTB45P2, GYS2, CYP2D8P, ENPEP, NOTUM, CRACR2B, AP1S1, BANF1P2, ELOA3P, SLC25A47, ECSCR, MST1R, SHB, ANXA9, C1R, UFSP1, ABTB2, JAG2, TCIM, TMEM120A, PROZ, BDH1,
SEMA3F, PLPP6, RAMP1, UPF3AP3, TUBBP10, PIGZ, OVGP1, KCNK5, CCDC187, GLT1D1, PCK1, FUT6, GAL3ST2, MRPS21P9, MT1G, GLTPD2, HDAC11, GNMT, COPZ2, CRYL1, UBD, BCL2L2-PABPN1, ARHGEF35, ASB13, GLYCTK,
HOGA1, LBX2, ADAMTS10, IGFBP1, PHETA1, PBLD, ESM1, SNAI2, KYAT1, ETNPPL, CLDN3, LAD1, ZC3H12A, KLHL17, FITM1, TLE1, APOM, TBX10, BMP4, C4A, ASB9P1, ADGRG6, NTHL1, QRICH2, GPC5,
ST6GALNAC4P1, EXOC3L4, CDHR5, CROCCP4, IKBKG, ERF, KCTD9P4, TP53I13, SCTR, HRG, SLC27A3, ACSL5, GGACT, CGNL1, STEAP1, NID1, NIPSNAP1, G0S2, CRYM, TGFBI, C3, IGLV1-51, GRB7, CFI, HAAO,
ZXDB, ABCB11, PANX2, SPP1, PLEKHA4, DACT2, DLC1, CTIF, GALK1, VWA1, RAB26, SLC23A1, CACNA1H, FGF21, CEP170B, PPL, DCAF8L2, IGHG4, CGREF1, ELFN2, NBPF22P, CYP2D7, PCOLCE, ZNF513, DDC,
KIF28P, SECTM1, OR7M1P, KAAG1, CYP2C8, ENTPD8, CIDEC, SLC27A4, NR1I3, MT1DP, GSTA6P, PABPC1L, APOB, PLEKHA6, SH3BP4, SPIC, GBA3, TRL-AAG2-3, CICP6, CTSD, SLC35D2, DNAJC22, MBNL3, SLC46A1, NAT2,
RPSAP70, DMGDH, TLCD1, OVOL3, CPSF1P1, FMOD, P2RY2, SLC4A2, MCHR1, BAIAP2L2, TMEM177, SLC27A2, S100P, TMEM139, FURIN, GPR143, SLC39A7, MOCS1, CA2, APOC4-APOC2, ECI1, ELOBP4, CNTFR, FAAP100, SMIM1,
YJEFN3, CYP2A6, ASGR2, LPA, PDGFRB, SORBS3, COLEC11, CMYA5, FES, GRHPR, STRCP1, GJC3, GLIS2, TRIM31, NHSL3, RNASE7, FOXQ1, CPLANE2, CD1D, ABCB4, SACK1G, GLMP, TST, ERICH5, TMIE,
TM6SF2, MSRB1, BCL3, ATOH7, ANGPTL6, SYNPO, CYP2C18, PFN1P4, A2M, RAMP2, DBNDD1, ENTPD5, KLB, CYP4X1, SH2D4A, PNKD, ARHGEF34P, SARDH, MACROD1, HGD, SLC2A2, LMNTD2, NCKIPSD, GSTA8P, TTC36,
ZBTB47, MT1JP, PHLDB3, CLUH, SGK2, ASIC3, IP6K3, H2BC20P, SCX, CFHR5, ALDH2, SERPINA11, SLC7A2, AGTR1, VMO1, ACOT1, RELN, IRF7, DPPA2P4, IGLC3, LEPR, EPB41L4B, POR, ZBTB12BP, TDO2,
RORC, FASN, SYCE3, SHANK2, PLEK2, KLHL25, NCAPGP1, SPRY4, NPIPB15, PNPLA7, GLYATL1P4, LRG1, ADRA2B, GPAA1, MPZL2, RNF128, FAM20C, ADAMTSL4, TNN, CST5, TRPC5, HES4, MAGEB2, SLC22A31, APOC1,
UNC5CL, MTHFS, ANGPTL3, RFNG, SLC25A18, AMT, ZNF446, PLEKHN1, ACP2, TMEM53, INHA, SULT1A2, NR2F6, CACFD1, TTPA, ENHO, ZNF837, SPSB2, LCN2, FAM50B, FCN2, DEXI, RGL3, GPX2, SLC22A23,
CDK18, AADAC, ARHGEF5, TMEM92, CRIP3, LPAL2, ASLP1, RBKS, GPR88, PSMD8P1, NAGS, TDRD10, CYP2AB1P, HNF4A, IFITM3, ITIH3, NOS1AP, SNX18P5, ASGR1, GLUD2, GALE, NEURL2, AGFG2, OR6L1P, UCN,
PON3, FST, LONRF3, CYP3A4, CD276, AMBP, PRAME, MS4A4A, TXNRD3, SPSB1, FBP1, IRF2BP1, SLC17A2, BOK, PPP1R1A, ZG16, IGHG3, TMEM100, LRRC3C, PACSIN3, COL6A2, GADD45G, ARHGAP39, AGMO, THAP8,
AGXT2, SPTBN2, LENEP, QPRT, AQP7P1, VPS37D, RAPH1, LSR, EFNA1, NEURL1B, SDSL, C2, NYNRIN, NHERF1, SLC30A10, FAM110C, CLEC3B, CYP4F23P, CDC34, LYVE1, THNSL2, RPL17P11, BCL2L10, GPR37, C1QA,
KRT85, OXT, GPR153, ABHD17AP1, TMCO6, ALDH1A1, C1S, ARL4D, MGMT, ARSA, AKR1C5P, TSPAN4, ALB, MPST, SCAF1, ZNF648, SLC38A11, HMGN2P47, PRR18, CNN2P3, ARVCF, TMEM150A, CYP21A2, ZNF653, NPBWR1,
TF, ALDH8A1, INHBC, CHPF, HSD3B7, WDR18, ZBTB42, TMUB1, XPNPEP2, PRAP1, KCNJ8, SULT2A1, APBB3, KCNT2, SLC39A5, FMO5, MAMDC4, PPP1R16A, MRPL24, MYO15B, TBX2, ATF5, NGFR, RGS14, MTND5P32,
CYP2G1P, MROH2B, KRTAP5-1, DHX58, ABCA4, FN3K, NINJ2, TNFRSF12A, SLC10A5, SOX18, SLC25A1, TLCD4, TMT1B, GJB1, GCGR, NRTN, KRT17P8, SLPI, SEMA3B, INO80B, SPTBN5, AGAP13P, CYP2C9, VWCE, MMP14,
NEK6, EGFLAM, CUL7, FOLH1B, PTPRH, RNF2P1, CCNP, HAND2, KLHDC7A, TIMD4, RHBDF1, LRP5L, HSD11B1, TGM3, SERPIND1, PDZK1, PTGES2, SPATA20, IGHV4-39, DPM3, GUCA2B, UPK3A, TMEM176B, OGFR, SLC29A2,
SESN2, CASTOR1, TLX1, SIRT4, CD163L1, MTND4P11, ZNF512B, RDH12, PERP, CAPN3, SERPINE1, ISCA1P4, B4GALT2, CBS, ETNK2, MCAT, SERPINF1, HTRA1, FBP2, MT2A, RHBDL1, ISM1, GSTT2, CLCNKA, CHDH,
ZNF205, SHD, EMILIN1, ELF3, FN1, ITPKC, GPC1, SPON2, RCN3, FTLP12, DEPTOR, MMP23B, AQP7P4, SH3TC1, URAHP, HNF1B, OR52B6, OR7E128P, REEP6, TLE6, IGLV3-19, TMEM82, INF2, THA1P, SELENBP1,
BHMT2, SSH3, CMBL, NOL3, SPR, DAB2IP, CRY2, RAP1GAP, IGHV4-59, LRRC32, TM4SF18, SRMS, EVA1A, IGKV2-28, SDHAF1, CHAD, HPX, PFN1P6, CYP7B1, FDXR, SLC26A1, BCL2L12, PLAAT2, FZD5, AKR7A3,
PFDN6, ZNF408, DMRTA1, SDC1, ALAS1, GGH, TRIM50, CGN, SLC25A15, AVPR1A, GEMIN8P4, SLC45A2, VEGFA, LAMB2, D2HGDH, ASPN, SLC28A1, PLPP1, LRRN4, TSNARE1, ABCC3, RECQL4, ACE2, PLEKHA7, PALM2AKAP2,
VCAM1, APOC3, ASB9, KANK4, MAGIX, ADIRF, DEFB132, SLC22A25, CTSF, RAP2CP1, CST2, GPR137, MAGEA2, VNN1, B4GAT1, SHBG, SLC16A11, MYOM1, HAL, SLC34A1, EBI3, CDC42EP1, GRTP1, ANKRD33, SEC14L4,
LGR4, LURAP1L, RNASE4, RGN, CYP2T3P, SMIM2, F2, C7, SLC38A10, GOLGA8M, TEKT5, ADRA1B, ZC3H3, SLC9A3, FBXW5, CPTP, ARHGEF10L, TCN2, CYP2A13, SLC1A1, CARD10, ASIC5, PARD3, KRT7, CYP2D6,
CFHR3, CTAG1A, IGSF23, CIMAP1C, IL17RE, GFUS, MON1A, BSN, CICP14, PLGLB2, SEMA3G, MT1E, CCL21, RBPMS2, CYP4F2, ARHGEF28, ATP2B2, SNX25P1, IL1R1, KLF17P1, GDF7, GXYLT1P5, TRPV4, COX4I2, MERTK,
CRB3, LAMB3, PDF, NANOGP5, GABRE, CNOT12, ABCG2, CYP2C19, GRINA, HEXIM2, SH3GL1P3, PNPLA2, RASD1, ASIP, ROBO4, ZDHHC11, PRSS50, FAM20A, TMEM54, MTND4P20, FGG, MEP1A, CXCL11, ACSM2A, IER5L,
DNMT3L, C1QL1, SRXN1, KCTD11, SPINK1, CD14, NTN1, CHRNA4, SLC38A4, TBX15, WFIKKN1, SAA4, IGKV1-6, FYTTD1P1, ACAA1, MST1L, GAST, TRAF4, FLVCR2, PPARGC1A, TSPEAR, CYP2B7P, CES1P1, SLC34A3, NOXA1,
CIDEB, SLC5A11, ZNF385B, ZDHHC1, ABCC6, DCST2, ABCD1, SLCO2A1, ZNF444P1, GATM, PCDH1, DYSF, ACSM2B, DGKQ, SCRIB, TNFRSF14, GPC6, CHADL, PDGFB, WFS1, AMACR, GARIN5A, ELFN1, HPN, ALLC,
OMP, TMEM176A, SOX17, DVL1, CGB3, LECT2, C3P1, MTND5P19, ZNF598, MOGAT1, TOMM40L, MAP1LC3A, PPP1R3C, ST6GAL1, MYO7B, OR7E41P, CAMSAP3, CENPB, ZNF593, STAB1, SLC16A8, GATA6, TMCO4, TJP3, CYSRT1,
SLC39A14, CNFN, ACSL1, PRSS8, BCHE, MRC1, LRRC31, ARHGEF16, SLC33A2, PTH1R, BLVRB, UGT1A4, ANO7, CT47A12, SLC47A1, GNAT1, METRN, SMCO3, CYP4F3, LRP3, JUP, SACK1H, NUDT16, LYNX1, CRABP1,
KRT23, DOCK6, CCM2L, VTN, SLC25A22, ABAT, NBPF13P, GOLT1A, ALDH3A1, APOH, TCIRG1, RPS3AP54, IGHG2, CFB, PPFIBP2, MT1H, TRIM80P, ZNF541, ANGPTL8, CHRDL2, ADH6, TIGD5, PIK3AP1, MYRF, FAM229A,
KRT18P62, SEMA6C, CCDC68, SYDE1, HPGD, STK16, RTP3, NAT8B, HPR, FASTK, ERBB3, ADSS1, DIDO1, TOB2P1, KRT17P4, COL4A1, KIF12, ACSS3, KCNC3, AFP, DLL4, SLC17A9, CCDC154, UBALD1, MET,
OR7E14P, IL1R2, CCDC61, CFHR1, COXFA4L2, IL22RA1, IL34, RPL7L1P3, SLC16A13, PRR15L, IGKV1-33, PCDH12, CXCL12, SH3BP5L, ZGPAT, ZNF775, SCGB2B3P, DEFB1, HEY2, PCBP4, SCNN1D, GALNT18, EPHB4, C2CD4D, ASPDH,
GAS2, CYB5A, PRG4, EPO, AKR1B10P1, METTL27, PRKAB2, ITGA7, SLC27A5, MAOA, IL1RN, FGFRL1, TPRN, SLC35A2, RDH10, CTSH, SCRN2, ZNF628, ITGB5, MTCYBP21, GLYAT, IZUMO4, NRL, NDOR1, CFH,
TELO2, YRDCP1, MBLAC1, PGAP6, CLDN23, MCCD1, SLC26A6, AVPI1, CCL15-CCL14, GOLGA6L5P, ACOT12, RXRA, SLC6A13, NR5A2, FNDC4, FGFR4, KLKB1, CES3, GYG2, EVA1B, TTBK1, FOLR2, PC, ARHGEF37, TMEM150B,
KRT18P34, CXCL10, BCAM, TRIP6, PDX1, ZNF358, LINGO4, XAGE1B, CSAG1, FBXL21P, BAAT, PLK5, EXT1, LTB4R2, MRGPRF, RTN4RL2, SULT1E1, SPATA25, SYVN1, TSPAN12, BAIAP2L1, ZNF219, MTCYBP23, AKR1C1, LHB,
PCSK6, OIT3, SLCO1B1, NDUFA3P2, MBL2, GPR17, BBOX1, FBXW11P1, LDC1P, GASK1A, PLEKHF1, B3GNT3, SLC22A12, IGFBP3, FOXA3, TRABD2B, PNMA6A, DHCR24, ASPG, MICALL2, ZBED3, CYP7A1, MTSS2, CEBPB, CHST4,
PYY2, CBX8, CEBPA, FGGY, COX6A2, AKR1C3, CAPN5, BTG1P1, UBTD1, NRBP2, CDO1, CIMAP1D, CCNB3, AK4P1, ENPP7, SERPINC1, PLSCR4, TBC1D2, USH2A, CCDC17, SPDYC, GC, MAGEA8, MRPL12, MAIP1,
HCG9P5, UROC1, DGAT1, HIP1R, GAMT, F5, BAIAP2, SERPINA1, C1RL, RASSF7, CCT8P1, IGKV1D-39, STPG3, RING1, ALDH1L1, TSPAN33, PHB1P6, NLRX1, HSD17B13, FXYD2, ZDHHC11B, FOXA1, PDK4, DHCR7, NPC1L1,
C1QB, C6, ACMSD, TMEM187, SLCO1B7, APOF, ABCC6P2, LRRC61, MAGEC1, ZBTB45P1, OGDHL, CNN2P1, HS1BP3, NKD2, PLXNB2, PROC, SORD, ESPNL, GSDMD, GLUD1P6, MLXIPL, FAM53A, NTN3, GAL3ST1, SIAH2,
CCER2, SAMD11P1, AOC3, PHKA2, TSKU, CHRD, IFITM5, EHF, ZCCHC24, NPM2, PHYH, RFPL4B, CCL19, SYNE4, RAB43, XYLB, SLC67A1-AS, TAT, ENTPD2, SPRN, AIFM2, CSPG4P11, PLIN1, LIMS2, TSHZ2,
BOLA1, SHMT1, FAH, PLPPR1, SDC4, ACSM5, APOC1P1, GDF2, GJA4, ECHDC2, TCEA3, SLAMF8, RRAS, ARMC12, HYAL3, EPHX1, FBXO17, EXOC3L1, TIGD2, IMPDH1P6, FAM222A, ANPEP, NR0B2, VSIG4, AKR1C4,
ALDH4A1, RNF208, NLRP6, ITIH1, OR2I1, HYI, ONECUT2, SERPINA3, MYO1B, MOSPD3, PTPRF, GATA4, CLTRN, PPP1R1C, COLEC10, SERPING1, MT1L, OSGIN1, RNASE1, ULK1, LRFN3, TNXA, DDO, GSTA1, PAQR9,
NPR2, PHB1P8, RETSAT, AMIGO3, HORMAD2, CCDC183, SAA2-SAA4, SLC5A9, RAB3IL1, PHLDA2, CRELD1, DOLK, PRELID3BP4, ALOX15B, ACOT2, FAR2P4, ECHDC3, A1BG, CD5L, ARID3C, DCXR, HYAL1, PIK3C2G, TAS2R62P, PRRG2,
STAP2, PKDCC, CPLX1, SERPINA10, GAS2L1, ORM2, TMEM52, C1QTNF1, FBXO39, BTBD16, ID1, CAVIN3, FMO4, HYAL2, TMPRSS9, FTCD, COL6A1, SNX33, TM4SF4, SEMA4G, RFPL4A, AOC4P, ZBED10P, HSD17B8, SLC25A20,
ELMO3, PVR, KLF16, HAPLN4, CYP21A1P, PPY2P, EPHX2, IL17RB, ADAM18, PKHD1, NHLRC1, ALDH5A1, MPND, RNF123, CTXND1, CYP1A1, AKR1C7P, TMEM191A, APOL5, SLC2A4RG, OR7E38P, GPX3, AOX1, CPB2, EIF2S2P2,
TUBG1P, NR2F2, HNF1A, ACHE, CRYBB3, NR1I2, SOWAHB, SHANK3, SEC14L2, MUC5B, UBL5P4, C1QC, CSTA, MASP2, TP53INP2, GULOP, EPHA1, DNPH1, EPS8L3, DHRS4L1, LARGE2, RBM22P3, PECR, SLC19A1, TMEM74B,
SIGMAR1, SDCBP2, SAPCD2P3, DGAT2L7P, JADE3, FABP1, FGFR3, MASP1, ACOT6, DHRS3, ARSL, DGAT2, NEURL3, TECTB, TBC1D16, TRIB3, S100A16, MUC6, GJB3, KIFC2, SAA2, SLC37A4, OTC, FOSL1P1, TBX3,
NANOGP6, SIGIRR, MYO7A, LTO1P1, CAPN12, HSD17B6, FGF19, SLC49A3, ADGRA2, OXER1, SLC44A3, TREM2, TNFRSF6B, ALG3, TMEM278, PXDC1, MELTF, RAB17, F13B, ITIH2, AMDHD2, TRIM3, CYP4F12, MTARC2, OCEL1,
HABP2, LIPC, KLHL31, ADAT3, FOLH1, RAB40C, MYO5B, UGT2B10, ATRN, FMO1, SCGB2B2, AQP3, KDM8, LIN7A, CISD3, THEM5, XKR8, CYP39A1, EEPD1, NPB, PGAP3, CCNO, MGST1, CUX2, KDELR3,
DCPS, MTNR1B, SLC22A3, ACOX2, KPNA7, C4B, GPAA1P1, SLC1A7, PIEZO2, IL15RA, UNC93A, CERS4, RBCK1, SLC2A10, APOC4, RTEL1, GOLGA6L3P, LDHD, DSG1, SHC2, GUCY2EP, CXCL13, HCG4P7, CLDN5, HCN3,
F10, DBH, OLFM2, F12, DSP, PLGLA, IL11RA, SLC2A8, JOSD2, NDRG2, GCNT1P3, TSPAN15, RIPPLY1, CLASRP, RIDA, AKR1D1, CYP4F11, ZNF777, AKR1C8, KLF15, MROH6, RPL17P17, SELENOO, LGI4, IGFBP2,
RPL39P40, CDH16, MOGS, CHCHD10, CLDN9, SNAPC4, GJA5, LOXL4, TACO1, INAFM1, BARX1, CLRN3, COBL, SCO2, TMEM141, ZBTB16, BNIP3P5, LAMA5, PCOLCE2, SCARF2, PMVK, AOC1, SDC2, TMEM129, EPOR,
SIX5, MAB21L4, RPL7AP15, PALM3, IFITM10, BLNK, BHLHA15, ATOH8, SP5, ANKRD20A7P, ACTL10, IGHV1-18, FCGRT, TSSK5P, SALL1, PALMD, SLC47A1P1, CYP8B1, EXOSC4, EGFR, ABHD8, IHH, SLC17A1, MADCAM1, SDS,
TMEM238, TMPRSS6, NRAP, TCEA1P3, GOT1, TM4SF1, CLEC10A, TERT, LHPP, KDF1, SRD5A2, TRPM8, FOXA2, CYP4F10P, MANEAL, TPPP2, SLC25A10, DRD4, UGT1A6, RAB5CP1, CHKB-CPT1B, UGT1A1, COX5BP2, ANKRD53, DUS1L,
ADGRG7, ASS1P2, SERPINA6, COL3A1, DUSP9, IGHV1-69-2, MAOB, IFI27, BCL6B, B9D1, ZMYND15, GOLGA6B, PRODH, DOHH, SHISA4, CES2, LRRC3, CYP27A1, TRMT2A, PCBD1, PRLR, CPS1, ONECUT1, H2AC3P, ADH1B,
ZMYND12, CASKIN2, FAM8A6P, LAMC3, EPAS1, BMS1P22, PRR22, STIMATE-MUSTN1, KRT19P4, MAT1A, UNC93B1, AZGP1P1, CTDSP1, IGFALS, FTOP1, PLA1A, CTU1, PEMT, YBX1P4, TSHR, CCL20, TOP1MT, TMEM198, HJV, APOA4,
EPS8L2, SERPINF2, PAOX, CBR1, CDA, ESRP2, SLC17A4, TCP10L, THPO, SERPINA12, ABHD16B, BAMBI, SLC43A1, IL17RC, ACCS, ZDHHC19, CYP4A22, IGHG1, SMOC2, ADCY10, ESPN, PRODH2, ACP4, COL4A2, SLC22A7,
HRCT1, DCST1, MYH4, PEPD, A1CF, FTLP14, ZFP41, MGST2, EPHA2, SMAD6, PRADC1, PEX6, SMPD1, TMEM63B, SYPL2, PPIC, DUSP8P2, TGFBR3L, MUC3A, ESRRA, ADRA2C, MAPRE3, CCL14, SYBU, KISS1,
RRS1, POU2AF3, RRBP1, FETUB, GDPD4, FAM149A, DOLPP1, CDKN2A, KLHL29, MMP15, ATP7B, HDHD3, FSTL3, SUSD3, CYP2E1, NEU4, CLU, TEX14BP, TDRD15, STAB2, APLN, MIR1199, TP73, MTND6P21, DPP4,
SKIC2, GPIHBP1, CYP4F22, GATA5, VASN, PGM1, MTUS1, ZNF316, ISOC2, TEPSIN, GLYATL1, FATE1, CEP131, CALML6, TMEM171, SLC22A9
